Relations of Homo sapiens RNF14 in curated interaction databases, through Pathway Commons

RNF14 interacts with AKT1 (BioGRID) [PMID 33961781]; AR (BIND/IntAct/DIP/BioGRID/HPRD) [PMID 10085091, 11673464, 11779876, 12612084, 15604093, 17082327 and 3 more]; CHD4 (BioGRID) [PMID 35831314]; CTNNB1 (IntAct/BioGRID) [PMID 23449499]; CUL3 (BioGRID) [PMID 35563538]; DACH1 (IntAct/BioGRID) [PMID 25416956, 32296183]; DCTN1 (BioGRID) [PMID 35831314]; DET1 (BioGRID) [PMID 17452440]; ECT2 (BioGRID) [PMID 22990118]; ESR1 (HPRD) [PMID 10085091]; GCN1 (BioGRID) [PMID 36638793]; GLDC (BioGRID) [PMID 34244482]; GRN (IntAct) [PMID 32814053]; HNF1A (IntAct/BioGRID) [PMID 23449499]; HNRNPA1 (BioGRID) [PMID 17110431]; IMMP2L (IntAct/BioGRID) [PMID 31617661]; LEF1 (BioGRID) [PMID 23449499]; NCOA4 (HPRD) [PMID 10085091]; NR3C1 (HPRD) [PMID 10085091]; OSBPL2 (BioGRID) [PMID 33961781]; PHF7 (IntAct/BioGRID) [PMID 22493164]; PNPLA7 (BioGRID) [PMID 26606397]; POLRMT (BioGRID) [PMID 33961781]; PRKN (IntAct) [PMID 32814053]; RBBP4 (BioGRID) [PMID 35831314].
RNF14 interacts with RNF11 (IntAct) [PMID 32814053]; RNF6 (IntAct) [PMID 19345326]; SMAD1 (BIND) [PMID 15761153]; SMAD4 (BIND) [PMID 15761153]; SMURF1 (BIND) [PMID 15761153]; SMURF2 (BIND) [PMID 15761153]; TAGLN (BioGRID) [PMID 17082327]; TARDBP (IntAct) [PMID 32814053]; TCF3 (BioGRID) [PMID 23449499]; TCF4 (BioGRID) [PMID 23449499]; TENT5A (IntAct/BioGRID/HPRD) [PMID 15231748]; TNFAIP3 (BioGRID) [PMID 23105109]; TRIM67 (BioGRID) [PMID 36215168]; UBE2D1 (IntAct/BioGRID) [PMID 19549727, 25416956]; UBE2D2 (IntAct/BioGRID) [PMID 19549727, 29643511]; UBE2D3 (IntAct/BioGRID) [PMID 19549727]; UBE2D4 (IntAct/BioGRID) [PMID 19549727, 25416956, 31515488]; UBE2E1 (IntAct/BioGRID/HPRD) [PMID 11322894, 19549727]; UBE2E2 (IntAct/BioGRID) [PMID 11322894, 19549727, 25224329]; UBE2E3 (IntAct/BioGRID) [PMID 11322894, 19549727]; UBE2L3 (BioGRID) [PMID 29643511]; UBE2U (IntAct/BioGRID) [PMID 19690564]; UBE2V1 (IntAct/BioGRID) [PMID 19549727]; UBE2W (IntAct/BioGRID) [PMID 19549727]; VDR (BioGRID) [PMID 15805579].
RNF14 interacts with VTN (IntAct/BioGRID) [PMID 28514442, 33961781].